SENP3 (Homo sapiens): relations recorded in MSigDB transcription factor motif sets

SENP3 has its expression controlled by AHR; E2F1; E4F1; MAZ; NR3C1; PGR; STAT3; ZBTB14.